TNF
Homo sapiens, miEAA, miRTarBase mature

microRNAs (10):
hsa-miR-125b-5p, hsa-miR-130a-3p, hsa-miR-143-3p, hsa-miR-17-5p, hsa-miR-187-3p, hsa-miR-19a-3p, hsa-miR-203a-3p, hsa-miR-24-3p, hsa-miR-34a-5p, hsa-miR-452-5p
